Gene list: Tonsil-L1-Naive CD4 T
Species: Homo sapiens
Database: Enrichr library Azimuth 2023
Set type: marker genes of a cell type
Resource: https://azimuth.hubmapconsortium.org/

Genes (9):
- LDHB (lactate dehydrogenase B)
- RPS15A (ribosomal protein S15a)
- RPS25 (ribosomal protein S25)
- ITGA6 (integrin subunit alpha 6)
- TOMM7 (translocase of outer mitochondrial membrane 7)
- NOSIP (nitric oxide synthase interacting protein)
- RPL30 (ribosomal protein L30)
- RPL11 (ribosomal protein L11)
- RPS14 (ribosomal protein S14)
